Organism: Mus musculus
Source: Enrichr library MGI Mammalian Phenotype 2017
Set type: genes associated with a phenotype

Genes (35):
- Adamts6 (ADAM metallopeptidase with thrombospondin type 1 motif 6)
- Baz1b (bromodomain adjacent to zinc finger domain, 1B)
- Bmpr2 (bone morphogenetic protein receptor type 2)
- Cfc1 (cryptic, EGF-CFC family member 1)
- Cxcr4 (C-X-C motif chemokine receptor 4)
- Dnah11 (dynein, axonemal, heavy chain 11)
- Dnm2 (dynamin 2)
- Fbln1 (fibulin 1)
- Fgf15 (fibroblast growth factor 15)
- Fgfr2 (fibroblast growth factor receptor 2)
- Fgfrl1 (fibroblast growth factor receptor-like 1)
- Hectd1 (HECT domain E3 ubiquitin protein ligase 1)
- Hey2 (hairy/enhancer-of-split related with YRPW motif 2)
- Hic2 (hypermethylated in cancer 2)
- Lrp2 (low density lipoprotein receptor-related protein 2)
- Mapk7 (mitogen-activated protein kinase 7)
- Matr3 (matrin 3)
- Nos3 (nitric oxide synthase 3, endothelial cell)
- Odad2 (outer dynein arm docking complex subunit 2)
- Pax3 (paired box 3)
- Pdgfrb (platelet derived growth factor receptor, beta polypeptide)
- Plagl1 (pleiomorphic adenoma gene-like 1)
- Rpgrip1l (Rpgrip1-like)
- Sall4 (spalt like transcription factor 4)
- Slit2 (slit guidance ligand 2)
- Smad6 (SMAD family member 6)
- Smarca4 (SWI/SNF related, matrix associated, actin dependent regulator of chromatin, subfamily a, member 4)
- Sufu (SUFU negative regulator of hedgehog signaling)
- Tbx5 (T-box 5)
- Tgfbr3 (transforming growth factor, beta receptor III)
- Tll1 (tolloid-like)
- Trappc10 (trafficking protein particle complex 10)
- Trip11 (thyroid hormone receptor interactor 11)
- Wdr62 (WD repeat domain 62)
- Xirp2 (xin actin-binding repeat containing 2)

Gene list: MP:0010420 muscular ventricular septal defect
